Organism: Danio rerio
Source: FishEnrichr library GO Biological Process 2018
Set type: genes annotated to a Gene Ontology biological process

Genes (51):
ajuba, anln, arhgap10, brwd1, brwd3, cdc42, cdc42l2, fermt2, fitm2, gas7a, havcr1, limd1a, llgl2, lrrc61, mast1a, mast2, mical2b, mical3b, pacsin1a, pacsin1b, phip, ppp2r3c, pstpip1a, pstpip1b, ptk2aa,
rhoga, rhogb, rhogc, rhogd, rhoh, rhoj, rhoq, rhoua, rhoub, rhov, si:cabz01080295, si:ch211-133l11, si:ch211-207i1, si:ch211-215c18, si:ch211-51c14, si:dkey-40c11, si:dkey-92f12, si:dkeyp-69c1, sun1a, sun1b, wtip, zgc:91999, zmym2, zmym4.1, zranb1a,
zranb1b

Gene set: cytoskeleton organization (GO:0007010)
